Gene set: mmu-miR-5109
Species: Mus musculus
Database: Enrichr library TargetScan microRNA 2017
Set type: predicted targets of a microRNA
Resource: http://www.targetscan.org/

Genes (204):
Grp, Ablim3, Abra, Ackr4, Adam22, Adamts3, Adk, Agfg2, Ago1, Ankib1, Ankrd23, Aoc3, Arl3, Atg4c, Atp7b, Axin2, Bend4, Bet1l, Borcs6, Brwd3, Bsn, C10ORF55, C7ORF73, C9ORF152, Calm1,
Calml4, Camk4, Ccdc186, Ccdc6, Ccdc66, Cdk6, Cebpb, Cers6, Cfap20, CHST6, Chuk, Cnep1r1, Crhr1, Crppa, Csmd2, Cubn, CXORF38, Cyyr1, Dexi, Dgka, Dnajb2, Dnajc11, Dstn, Ehd2, Epha3,
Epha7, Esrrg, Fam167a, Faxc, Fbxo2, Fgf5, Fignl2, Foxo3, Gaa, Gab1, Gfi1, Gnas, Gpat4, Gpr26, Grin3a, Grip1, Gsk3b, Gspt2, Gxylt1, Hacd3, Hdac4, Hdx, Hsf4, Htr2b, Dap,
Ift80, Igf1r, Inka2, Insm1, Irag1, Irf8, Jade2, Jmy, Kat2a, Kcnk5, Kcnma1, Kcnn3, Kcns1, Kctd5, Klf12, Klrg1, Kmo, Lamc1, Ldb3, Lhfpl6, Limch1, Limd1, Lnx2, Lonrf2, Lox,
Lpp, Lynx1, Lypd5, Mafb, Magi3, Map2, Mapre2, Mau2, Mcc, Mcoln3, Mef2c, Mettl14, Mlxip, Mobp, Msantd3, Myrip, Myzap, Nadk2, Nav2, Ndufa2, Nek6, Nell2, Nfix, Nlgn2, Nmnat2,
Nod1, Npas3, Nxph3, Oaf, Olig2, Osbp2, Otud4, Pappa, Pax7, Pcdh18, Pde11a, Pde1a, Pde7b, Pdha1, Pdk4, Peak1, Phlda1, Pla2g4e, Pmaip1, Pmch, Polr2m, Ppm1b, Prkcb, Prkg1, Pth2r,
Ptprn2, Rab31, Rasgef1b, Rassf8, Rbmxl1, Reep6, Rfx2, Rfxank, Rgma, Rhpn1, Rora, Rras2, Rsl24d1, Sema4d, Sh3tc2, Shisal1, Ski, Slc15a2, Slc24a2, Slc2a12, Slc44a5, Smad2, Srprb, Stk4, Stum,
Stx17, Sumo1, Synrg, Tbc1d22a, Me1, Tenm1, Tent5a, Tmem200b, Tmem220, Tmem9b, Tmprss15, Tnfsf13b, Tor2a, TPD52L3, Tspan14, Ttbk1, Ube2g2, Ube4b, Ubn1, Usf3, Usp9x, Vcpkmt, Wtip, Xpnpep3, Yif1b,
Zfp12, Zfp36l1, ZNF469, ZNF780B
